Organism: Mus musculus
Source: singleCellBase
Tissue: Placentas

Markers, PMID 30402542 (2):
- Cdh5 (cadherin 5)
- Pecam1 (platelet/endothelial cell adhesion molecule 1)

Markers, PMID 33141023 (1):
Flt4

Markers, PMID 33141023 (3):
Kdr, Pecam1, Tek

Cell type: Endothelial cells, Placentas
Subtypes: Vascular endothelial cells; Lymphatic endothelial cells (LECs)
Papers: A single-cell survey of the Human first-trimester placenta and decidua | Single nuclei RNA-seq of Mouse placental labyrinth development
